# positive regulation of integrin biosynthetic process

Organism: Bos taurus
Source: Gene Ontology annotations
Aspect: biological process
Evidence codes: IEA electronic annotation; ISS sequence or structural similarity

Any process that activates or increases the frequency, rate or extent of the chemical reactions and pathways resulting in the formation of integrins.

Genes annotated directly (2):
- AR (androgen receptor): involved in, IEA
- TGFB2 (transforming growth factor beta 2): acts upstream of, ISS

Identifier: GO:0045726
Synonyms: positive regulation of integrin anabolism; positive regulation of integrin biosynthesis; positive regulation of integrin formation; positive regulation of integrin synthesis; up regulation of integrin biosynthetic process; up-regulation of integrin biosynthetic process
Parent terms: is a positive regulation of macromolecule biosynthetic process; is a regulation of integrin biosynthetic process; is a positive regulation of cellular component organization
Regulates: positively regulates integrin biosynthetic process
